# GO0051019 mitogen activated protein kinase binding

Organism: Mus musculus
Source: miEAA, miRWalk GO mature

microRNAs (22):
mmu-miR-340-5p mmu-miR-199a-5p mmu-miR-362-5p mmu-miR-132-3p mmu-miR-93-5p mmu-miR-449a-5p mmu-miR-9-5p mmu-miR-30e-5p mmu-miR-195a-5p mmu-miR-324-3p mmu-miR-425-5p mmu-miR-19b-3p mmu-miR-17-5p mmu-miR-34a-5p mmu-miR-301b-3p mmu-miR-29b-3p mmu-miR-7b-5p mmu-miR-26a-5p mmu-mir-132 mmu-miR-181a-5p mmu-miR-24-3p mmu-miR-149-5p
